ADSL (Homo sapiens): relations recorded in curated interaction databases

ADSL interacts with ABAT (BioGRID) [PMID 26344197]; ACBD3 (BioGRID) [PMID 27684187]; ACLY (BioGRID) [PMID 35831314]; ACO2 (BioGRID) [PMID 27684187]; ACP1 (BioGRID) [PMID 28675297]; ADSS2 (BioGRID) [PMID 27684187]; AGO2 (BioGRID) [PMID 35831314]; AHCY (BioGRID) [PMID 35831314]; ALDH8A1 (BioGRID) [PMID 26344197]; ALKBH5 (BioGRID) [PMID 35831314]; ALOX5 (IntAct/BioGRID) [PMID 28514442]; ANKRD55 (BioGRID) [PMID 31620119]; API5 (BioGRID) [PMID 22863883]; ARMC5 (BioGRID) [PMID 35687106]; ARNT (BioGRID) [PMID 27684187]; ATIC (BioGRID) [PMID 26344197]; BIRC3 (BioGRID) [PMID 30948266]; BMPR1A (BioGRID) [PMID 27684187]; BSPRY (BioGRID) [PMID 27684187]; BTF3L4 (BioGRID) [PMID 22863883]; C10orf88 (BioGRID) [PMID 33961781]; CALCOCO2 (IntAct/BioGRID) [PMID 24722188]; CCN3 (IntAct/BioGRID) [PMID 21988832]; CCT3 (BioGRID) [PMID 35831314]; CCT5 (BioGRID) [PMID 35831314].
ADSL interacts with CCT7 (BioGRID) [PMID 35831314]; CENPJ (IntAct/BioGRID) [PMID 26638075]; CEP104 (IntAct/BioGRID) [PMID 26638075]; CEP128 (IntAct/BioGRID) [PMID 26638075]; CEP135 (IntAct/BioGRID) [PMID 26638075]; CEP152 (IntAct/BioGRID) [PMID 26638075]; CEP43 (IntAct/BioGRID) [PMID 26638075]; CEP89 (IntAct/BioGRID) [PMID 26638075]; CFTR (IntAct) [PMID 29924966, 36012204]; CNTROB (IntAct/BioGRID) [PMID 26638075]; COMTD1 (IntAct/BioGRID) [PMID 26186194, 28514442]; COP1 (BioGRID) [PMID 37689310]; COPE (BioGRID) [PMID 27684187]; CRIP1 (BioGRID) [PMID 26344197]; CTNNB1 (BioGRID) [PMID 27684187]; CTSC (BioGRID) [PMID 22863883]; CUL4A (BioGRID) [PMID 30945288]; DARS1 (BioGRID) [PMID 35831314]; DCAF11 (BioGRID) [PMID 37689310]; DDA1 (IntAct/BioGRID) [PMID 20562859]; DERL2 (BioGRID) [PMID 33961781]; DNAJB1 (BioGRID) [PMID 22863883]; DNAJB6 (BioGRID) [PMID 33961781]; DRG2 (BioGRID) [PMID 22863883]; EFTUD2 (BioGRID) [PMID 28515276].
ADSL interacts with EHD4 (BioGRID) [PMID 22863883]; EIF1AX (BioGRID) [PMID 22863883]; EPB41L5 (BioGRID) [PMID 33961781]; EPDR1 (BioGRID) [PMID 33961781]; EYA4 (BioGRID) [PMID 28675297]; FAM133A (BioGRID) [PMID 33961781]; FBF1 (IntAct/BioGRID) [PMID 26638075]; FGB (IntAct/BioGRID) [PMID 28514442]; FIBP (BioGRID) [PMID 33961781]; FKBP4 (BioGRID) [PMID 35831314]; G3BP1 (BioGRID) [PMID 26344197]; G3BP2 (BioGRID) [PMID 26344197]; GART (BioGRID) [PMID 26344197]; GNAI3 (BioGRID) [PMID 27684187]; GNB2 (BioGRID) [PMID 37689310]; GPT2 (BioGRID) [PMID 26344197]; GPX1 (BioGRID) [PMID 27684187]; GRK2 (BioGRID) [PMID 35831314]; GTF2E2 (IntAct/BioGRID) [PMID 28514442]; GTF2I (BioGRID) [PMID 22863883]; HDAC4 (BioGRID) [PMID 27684187]; HNRNPA2B1 (BioGRID) [PMID 35831314]; HSPA5 (BioGRID) [PMID 27684187]; HSPA8 (BioGRID) [PMID 27684187]; JUN (IntAct) [PMID 25609649].
ADSL interacts with KLHL20 (IntAct/BioGRID) [PMID 26186194, 28514442]; KRR1 (BioGRID) [PMID 33961781]; LARS1 (BioGRID) [PMID 27684187]; LCMT1 (BioGRID) [PMID 35831314]; LDHB (BioGRID) [PMID 26344197]; MAGEA9 (BioGRID) [PMID 33961781]; MAGEA9B (BioGRID) [PMID 33961781]; MARS1 (BioGRID) [PMID 35831314]; MAVS (BioGRID) [PMID 32877691]; MCCC1 (BioGRID) [PMID 35831314]; MCM2 (BioGRID) [PMID 25963833]; MED4 (IntAct/BioGRID) [PMID 25281560]; MFN2 (BioGRID) [PMID 32877691]; MIPEP (BioGRID) [PMID 35831314]; MTCH2 (BioGRID) [PMID 27684187]; MTMR4 (BioGRID) [PMID 28675297]; MTMR7 (BioGRID) [PMID 27432908]; MTPN (BioGRID) [PMID 33961781]; MYC (BioGRID) [PMID 29467282]; NEBL (BioGRID) [PMID 27684187]; NFKB1 (IntAct) [PMID 25609649]; NPLOC4 (BioGRID) [PMID 22863883]; NT5C2 (BioGRID) [PMID 22863883]; NTNG1 (BioGRID) [PMID 33961781]; NTRK1 (BioGRID) [PMID 25921289].
ADSL interacts with NXF1 (BioGRID) [PMID 22658674]; OFD1 (IntAct/BioGRID) [PMID 26638075]; OGT (BioGRID) [PMID 32994395]; OTUB1 (IntAct/BioGRID) [PMID 26752685]; OXSR1 (BioGRID) [PMID 22863883, 27684187]; PAICS (BioGRID) [PMID 26344197]; PAIP1 (BioGRID) [PMID 22863883]; PCBP1 (BioGRID) [PMID 27684187]; PDE12 (BioGRID) [PMID 22863883]; PDHA2 (BioGRID) [PMID 27684187]; PDHX (BioGRID) [PMID 35831314]; PFAS (BioGRID) [PMID 26344197]; PLEKHA4 (BioGRID) [PMID 31091453]; PLIN3 (BioGRID) [PMID 22863883]; PPA2 (BioGRID) [PMID 35831314]; PPIE (BioGRID) [PMID 27684187]; PPP5C (BioGRID) [PMID 35831314]; PRKN (BioGRID) [PMID 35256949, 35509820]; PRNP (BioGRID) [PMID 36543142]; PTP4A1 (BioGRID) [PMID 28675297]; PTP4A2 (BioGRID) [PMID 28675297]; PXN (BioGRID) [PMID 27684187]; RAD23B (BioGRID) [PMID 22863883]; REL (IntAct/BioGRID) [PMID 24722188]; RPE (BioGRID) [PMID 26344197].
ADSL interacts with RPGRIP1 (IntAct/BioGRID) [PMID 26638075]; RPS15A (BioGRID) [PMID 27684187]; SAE1 (BioGRID) [PMID 22863883]; SAR1B (BioGRID) [PMID 35271311]; SELENBP1 (BioGRID) [PMID 27684187]; SERBP1 (BioGRID) [PMID 33961781]; SFXN1 (BioGRID) [PMID 27684187]; SLC25A1 (BioGRID) [PMID 27684187]; SMC4 (BioGRID) [PMID 35831314]; SNRNP27 (IntAct/BioGRID) [PMID 28514442]; SOD1 (BioGRID) [PMID 26344197]; SSB (BioGRID) [PMID 35831314]; SSX2IP (IntAct/BioGRID) [PMID 26638075]; STAU1 (BioGRID) [PMID 30948266]; SULT1A2 (BioGRID) [PMID 33961781]; TCP1 (BioGRID) [PMID 35831314]; TEKT2 (IntAct/BioGRID) [PMID 26186194, 28514442]; TEKT4 (IntAct/BioGRID) [PMID 26186194, 28514442]; TGFB1 (BioGRID) [PMID 27684187]; TGOLN2 (BioGRID) [PMID 35696571]; TIFAB (IntAct) [PMID 32101751]; TIMMDC1 (BioGRID) [PMID 33961781]; TIPARP (BioGRID) [PMID 35439318]; TNS2 (BioGRID) [PMID 28675297]; TPI1 (BioGRID) [PMID 26344197].
ADSL interacts with TRIM25 (BioGRID) [PMID 29117863]; TRIM67 (BioGRID) [PMID 36215168]; TULP3 (BioGRID) [PMID 33187986]; TWF1 (BioGRID) [PMID 22863883]; TXLNA (BioGRID) [PMID 35831314]; TYMS (BioGRID) [PMID 22939629]; UBC (BioGRID) [PMID 16196087]; UBQLN2 (BioGRID) [PMID 22863883]; USP11 (BioGRID) [PMID 33567341]; USP14 (BioGRID) [PMID 30425250]; USP15 (IntAct/BioGRID) [PMID 19615732, 27684187]; USP4 (IntAct/BioGRID) [PMID 19615732]; USP47 (IntAct/BioGRID) [PMID 28514442]; VCP (BioGRID) [PMID 29599191]; VPS33A (BioGRID) [PMID 29778605]; WARS1 (BioGRID) [PMID 22863883]; WDR4 (BioGRID) [PMID 22863883]; WDR5 (BioGRID) [PMID 33022573, 35831314]; WIF1 (BioGRID) [PMID 33961781]; XPNPEP1 (BioGRID) [PMID 22863883]; YAF2 (BioGRID) [PMID 27684187]; YAP1 (BioGRID) [PMID 27684187]; YWHAZ (BioGRID) [PMID 27684187]; ZRANB1 (BioGRID) [PMID 35944360].